regulation of mitotic spindle assembly
Xenopus tropicalis, Gene Ontology annotations

Any process that modulates the frequency, rate or extent of mitotic spindle assembly.

Identifier: GO:1901673
Synonyms: regulation of spindle assembly involved in mitosis
Parent terms: is a regulation of mitotic spindle organization; is a regulation of spindle assembly
Regulates: regulates mitotic spindle assembly
Aspect: biological process
Evidence codes: IBA biological aspect of ancestor

Genes annotated directly: involved in, IBA (5):
- rpgr (retinitis pigmentosa GTPase regulator)
- herc1 (HECT and RLD domain containing E3 ubiquitin protein ligase family member 1)
- tpr (translocated promoter region, nuclear basket protein)
- rcc1 (regulator of chromosome condensation 1)
- nat9 (N-acetyltransferase 9)
